dme-miR-6
Drosophila melanogaster, miRecords validated targets

Validated targets (3):
- rpr (reaper): PMID 15989958
- skl (sickle): PMID 15989958, 15723116
- w (white): PMID 15989958
